Organism: Mus musculus
Source: Enrichr library ChEA 2022
Set type: target genes near binding peaks of a transcription factor in ChIP experiments
Resource: https://maayanlab.cloud/chea3/

Genes (1317):
Grp, Aars2, Abcb9, Abcc1, Abcc4, Abcg5, Abhd15, Abhd2, Abi3, Ablim3, Acadm, Acap3, Acbd3, Acer1, Ache, Ccr10, Aco2, Acot4, Acr, Actb, Actr2, Actr3, Adam18, Adam23, Adamts5,
Adamtsl2, Adcy6, Add2, Adm, Ado, Adprhl1, Adrb2, Afap1, Aff4, Agap2, Agpat3, Agpat5, Agps, Aip, Ak1, Akap5, Alad, Aldh16a1, Aldh1l1, Aldh3b1, Alg3, Alox5ap, Alpk3, Als2, Angpt1,
Angptl4, Ankrd13a, Ankrd13d, Ankrd27, Ankrd48, Ankrd61, Ankrd9, Ankzf1, Anxa9, Ap1ar, Ap2a2, Ap3b1, Apobec1, Apobec2, Apoe, Apol6, Aqp8, Arap1, Arhgap15, Arhgap18, Arhgap23, Arhgap28, Arhgdib, Arhgef10l, Arhgef7,
Arid1a, Arid3b, Arl1, Arl11, Arl4a, Arl9, Armc7, Arpp21, Arrb1, Arrb2, Art4, Artn, Arvcf, Asb17, Bnc1, Asprv1, Atad5, Atf2, Atf6, Atg2a, Atp10a, Atp13a1, Atp13a2, Atp2a3, Atp2b4,
Atp6ap2, Atp6v0a2, Atp6v1e1, Atp6v1g3, Atp7a, Atxn10, Auh, B3gnt2, B3gnt7, B9d2, Bahcc1, Bak1, Banp, Bbs1, Bccip, Bcdin3d, Bcl2l1, Bcl2l13, Bco2, Bdh2, Begain, Bend4, Bfsp1, Bin3, Bmp2k,
Bmp8a, Bmpr2, Bok, Bpgm, Brca1, Brsk1, Bsdc1, Bsg, Btg2, Btnl2, Btnl4, Btnl9, Bysl, C1qa, C1qtnf1, C1rl, C3ar1, Cacna1s, Cacng1, Cage1, Calm2, Calr, Camk1g, Camk2g, Camkk1,
Camkk2, Cap2, Caprin1, Cpb1, Cars2, Caskin1, Ccdc12, Ccdc32, Ccdc81, Ccdc83, Ccdc9, Ccdc90b, Ccl1, Ccl17, Ccl3, Ccl5, Ccl7, Ccnd3, Ccnf, Ccr1, Ccr3, Ccr7, Ccrl2, Ccs, Cd164,
Cd180, Cd19, Cd244a, Cd274, Cd28, Cd300a, Cd300e, Cd300lf, Cd34, Cd48, Cd84, Cdc42ep1, Cdc42ep2, Cdc50b, Cdc6, Cdcp2, Cdh23, Cdh24, Cdh5, Cdk15, Cdk2, Cdk6, Cdkn2d, Cdr2l, Cebpe,
Cel, Cela1, Celf2, Cenpn, Cenpo, Cep68, Cep70, Cflar, Cgn, Cgrrf1, Chaf1a, Chchd5, Chd9, Chek2, Chl1, Chmp4b, Chmp4c, Chrdl2, Chrna4, Cidea, Cisd2, Clcf1, Clcn3, Cldn11, Cldn7,
Clec12a, Clec1a, Clec4d, Clec4e, Clec4g, Clec5a, Clec9a, Clic1, Clic4, Clint1, Cmas, Cmtm6, Cmtm7, Cnn2, Cnot8, Cnr2, Cnrip1, Cnst, Cntrob, Cog3, Cog6, Colq, Commd7, Commd9, Comtd1,
Cops4, Copz1, Cotl1, Cox19, Cpeb2, Cpm, Cpne5, Cpt1a, Cpt2, Cradd, Creb3, Crebbp, Creg1, Creg2, Cryba4, Crybb1, Crygd, Csf1r, Csf2rb, Csnk1g2, Csnk2b, Ctcf, Gip, Ctsd, Ctse,
Cuedc1, Cul4a, Cwc25, Cx3cr1, Cxcl1, Cxcr1, Cxcr2, Cxcr3, Cxxc5, Cyb5r1, Cyp11a1, Cyp8b1, Cytip, Dad1, Daglb, Dcaf6, Dcaf8, Dcakd, Dclre1a, Dclre1b, Dcp2, Dcps, Dct, Dctpp1, Ddx19a,
Ddx41, Dedd, Def6, Def8, Degs1, Dennd2c, Depdc1b, Derl2, Dexi, Dhcr24, Dhrs3, Hrh2, Dio2, Dlgap1, Dlk1, Dll4, Dmwd, Dnaja3, Dnajb2, Dnajb8, Dnajb9, Dnajc11, Dnajc12, Dnajc16, Dnajc28,
Dntt, Dnttip1, Dock6, Dock8, Dohh, Dok2, Dpp9, Dpy30, Drc8, Dtx2, Dus3l, Dusp2, Dusp4, Dusp5, Dusp6, Dynlrb1, Dyrk3, E2f2, E2f8, Eaf1, Edem1, Edem3, Eef1b2, Eeig2, Efnb2,
Egfl7, Egln3, Egr1, Ehbp1, Ehd2, Eif2d, Eif3l, Eif5a2, Eif5b, Elf3, Elk4, Ell3, Elmo1, Elp2, Emilin1, Endod1, Engase, Enho, Enpp5, Enthd1, Epb41l2, Epha1, Ephb2, Erbb2, Ermn,
Esyt2, Ethe1, Etnk1, Etv3, Ewsr1, Exoc7, Extl2, Ezh1, F10, F11r, F2r, F2rl2, F2rl3, F5, F7, Fabp12, Fads1, Fads2, Fam107b, Fam117a, Fam161b, Fam187b, Fam89a, Fancc, Fank1,
Fbln1, Fbp1, Fbxl2, Fbxl22, Fbxo33, Fbxo9, Fbxw7, Fen1, Ffar1, Ffar2, Ffar3, Fgf7, Fhl3, Filip1, Fkbp1a, Fkbp3, Flot1, Fmnl1, Fnbp1, Fnbp1l, Fndc5, Fndc8, Foxa1, Foxn4, Foxs1,
Fpr1, Frrs1, Fuca1, Fut7, Fxr2, G0s2, Gabpb1, Gadd45a, Gadd45g, Galc, Galk2, Galntl6, Gas2l3, Gas7, Gata2, Gata5, Gbp2, Gbx1, Gbx2, Gchfr, Gcnt1, Gcnt2, Gcnt4, Gem, Gemin8,
Gfap, Gfi1b, Gfod1, Ggct, Gigyf2, Gimap1, Gimap6, Glo1, Glp1r, Glyat, Gm2a, Gmeb1, Gmfg, Gmnn, Gna11, Gnaq, Gnat2, Gng4, Gnl2, Gnptab, Gon4l, Gorab, Gosr1, Got1l1, Gp1ba,
Gp9, Gpa33, Gpatch8, Gpld1, Gpr174, Gpr183, Gpr26, Gpr82, Gprc5d, Gpx2, Gpx7, Gramd4, Grap2, Grb10, Grb2, Grhl2, Grik1, Grina, Grip2, Grm4, Grm6, Gsg1, Gstm3, Gsx2, Gtf2a2,
Gtf2e2, Gtf2ird2, Gtf3c6, Gtpbp1, Gtpbp2, Gucy2c, Gsr, Hace1, Hagh, Hars2, Havcr2, Hbq1a, Hcfc2, Hddc2, Hdgf, Hdhd2, Hectd3, Helq, Hemgn, Hepacam2, Hesx1, Hexim2, Hfe, Hgfac, Hhex,
Hlx, Hmga1, Hmgb4, Hnf4a, Hnrnph3, Homer3, Hormad2, Hoxc12, Hps5, Hs1bp3, Hsd17b12, Hsdl2, Hspbap1, Hspbp1, Htr2a, Dap, Ica1, Icam2, Idi2, Ier2, Iffo1, Ifnar2, Ifnb1, Ifngr2, Ift74,
Igf1r, Igfbp4, Igsf5, Igsf8, Il10, Il10ra, Il10rb, Il12a, Il17ra, Il17rd, Il1r1, Il1rl1, Il2, Il20ra, Il31, Il4, Il9r, Impa2, Impact, Impdh2, Ino80c, Inpp5d, Ip6k3, Iqgap2, Irf2bp2,
Itga5, Itgad, Itgal, Itgav, Itgb2, Itgb3, Itgb7, Itln1, Itm2a, Itm2c, Itpr2, Itsn2, Jag2, Jak1, Jakmip1, Kat5, Kazald1, Kcnc1, Kcne1, Kcng1, Elk1, Kcnip1, Kcnip3, Kcnj1, Kcnj8,
Kcnmb1, Kctd1, Kctd10, Kctd19, Kctd2, Kdm3b, Rbp2, Kdm5b, Keap1, Kif17, Kif21b, Kir3dl1, Kiss1r, Kit, Klf7, Klhl22, Klhl35, Klrk1, Kmo, Kntc1, Kpna1, Krtcap2, Laptm4a, Laptm4b, Laptm5,
Lat, Lcn9, Lefty2, Lemd2, Lipt1, Lmnb2, Lpar5, Lpcat2, Lpin1, Lpp, Lrch3, Lrp8, Lrrc32, Lrrc39, Lrrc4b, Lrrc8c, Lrrfip2, Lsm4, Lss, Lst1, Ltc4s, Ltv1, Ly6g5c, Ly6g6f, Ly9,
Lyl1, Mamdc2, Map2k3, Map3k11, Map3k14, Map3k2, Map3k5, Map3k6, Map4k2, Map4k4, Mapk14, Mapk4, Mapre2, Mast2, Matn1, Mbnl1, Mc1r, Mccc1, Mccc2, Mcf2l, Mcfd2, Mcl1, Mcm3, Mcm6, Mcph1,
Mcrs1, Mdga1, Med10, Med20, Med24, Med29, Med4, Mettl3, Mgat4b, Mgst2, Mitf, Mki67, Mlkl, Mllt1, Mmd, Mnat1, Mgat1, Mon1b, Mospd3, Mphosph9, Mpo, Mpst, Mrpl1, Mrps31, Ms4a2,
Msh2, Msh6, Msrb3, Mta3, Mtcp1, Mtf2, Mtg1, Mthfr, Mtmr12, Mtmr14, Mul1, Mxd1, Mybpc2, Myh3, Mylk4, Myo18b, Myo1c, Nmi, Myoz1, N4bp1, Naaa, Naca, Naglu, Napb, Ncam1, Nckap1l,
Ncoa4, Ndc80, Nenf, Neu1, Neurl1b, Neurl3, Nfe2, Nfil3, Nfkbie, Nfkbil1, Nfkbiz, Nherf1, Nicn1, Ninj1, Nipal3, Nkx2-5, Nlrp10, Nlrp6, Nme7, Nmnat2, Nmnat3, Nodal, Nomo1, Nos3, Notch4,
Nr1h4, Nr1i3, Nrarp, Nrgn, Nrsn2, Nsfl1c, Nsl1, Nsmce1, Nt5c2, Nt5dc3, Ntng1, Nudt5, Nudt7, Nupr1, Nwd1, Nyx, Obscn, Ocln, Ocm, Ocrl, Odf4, Ogt, Oit3, Ola1, Olig3,
Opa1, Optc, Orai2, Ormdl3, Os9, Oscar, Otub2, Oxa1l, Oxtr, P2rx1, P2rx7, P2ry14, P4ha2, Padi1, Padi3, Pafah2, Pak4, Pak6, Palld, Palm, Pan3, Pank1, Pank3, Panx1, Paqr7,
Parp16, Pax8, Pcnp, Pctp, Pdcd1, Pdcd1lg2, Pdcd4, Pdcl3, Pde10a, Pde4d, Pdgfb, Pdgfrb, Pdik1l, Pdlim2, Pdyn, Pdzk1ip1, Pecr, Pepf, Pex19, Pex3, Pf4, Pfn3, Pgam1, Ggt1, Pgls,
Pgm1, Pgp, Phf12, Phf20l1, Phf21a, Phlda1, Phlda3, Phldb3, Phyhd1, Pi16, Pias2, Pibf1, Picalm, Pigl, Pign, Pigp, Pigv, Pik3c2b, Pik3ip1, Pim1, Pink1, Pip4k2b, Pip5k1a, Pitrm1, Pkd2l2,
Pkdcc, Pkig, Pknox1, Pla2g2e, Pla2g4e, Pla2g4f, Plcb4, Pld4, Plek, Plekha4, Plekhm3, Plekho2, Plscr1, Plscr2, Pml, Pnpla5, Pnrc1, Polh, Polr2a, Polr2e, Rbp7, Polr2i, Polr2j, Pon2, Popdc2,
Ppcdc, Ppif, Ppm1g, Ppp1r12a, Ppp1r12b, Ppp1r16b, Ppp1r9b, Ppp2cb, Ppp2r3a, Ppp2r5a, Ppp2r5c, Pprc1, Pram1, Prdm11, Prdm15, Prdx1, Prdx3, Prepl, Prkacb, Prkag2, Prkar1a, Prkci, Prkd2, Prkrip1, Prnp,
Procr, Prokr1, Prr18, Prr5, Prss16, Prss38, Prtg, Prx, Psmc5, Psmd13, Psmd4, Psmd7, Pstpip1, Ptafr, Ptger3, Ptger4, Ptk7, Ptp4a3, Ptpn7, Pts, Pttg1ip, Rab19, Rab25, Rab37, Rab38,
Rab3gap1, Rab3ip, Rab4a, Rabep2, Rabggta, Rabif, Rabl2, Rad51c, Ralb, Ralgapa1, Ralgds, Ramp1, Rap1gap2, Rap2b, Rasal1, Rasgrp2, Rassf6, Raver1, Rbl2, Rbm38, Rbm43, Rbpms2, Rcc2, Rdh13, Rdm1,
Relt, Rfc2, Rfwd3, Rgl1, Rgs1, Rgs2, Rhag, Rhbdd2, Rhcg, Rhog, Rhoh, Rictor, Ring1, Rint1, Rlbp1, Rnase6, Rnf114, Rnf125, Rnf130, Rnf166, Rnf180, Rnf216, Rnpepl1, Rpl14, Rpp25,
Rpp40, Rps6ka2, Rps6kl1, Rrp8, Rsbn1, Rsbn1l, Rtkn, Rufy4, Cabp1, S1pr1, Sack1f, Samd14, Sar1b, Sash3, Scaf1, Scamp2, Scamp4, Scamp5, Scmh1, Scn11a, Scn1b, Scoc, Scrib, Scube1, Sdccag8,
Sdsl, Sec14l1, Sec16b, Sec22c, Sec24c, Selenbp1, Sema4f, Senp6, Senp7, Sephs2, Sergef, Serpinb10, Serpinb12, Serpinb2, Serpinb8, Serpind1, Serpine2, Setd4, Sez6l, Sap130, Sfxn1, Sfxn3, Sgcb, Sgip1, Sgsm1,
Sh2b1, Sh2b3, Sh2d3c, Sh3bgr, Sh3bgrl3, Sh3bp5, Shank3, She, Shroom3, Sidt2, SIGLEC5, Sik1, Sik3, Sipa1l1, Slain2, Slc11a1, Slc15a2, Slc15a3, Slc16a14, Slc17a2, Slc18a2, Dda1, Slc1a7, Slc22a3, Slc22a8,
Slc23a2, Slc24a1, Slc24a3, Slc26a11, Slc26a5, Slc26a8, Slc26a9, Slc27a3, Slc29a4, Slc30a4, Slc32a1, Slc35b4, Slc35c1, Slc36a3, Slc41a3, Slc43a3, Slc44a3, Slc4a1ap, Slc4a8, Slc7a13, Slpi, Smad5, Smc2, Smcr8, Smtnl1,
Smtnl2, Smurf1, Snap47, Snn, Snrnp200, Snrnp25, Snrnp35, Snrpe, Snx6, Socs5, Sost, Sox4, Sox5, Sp100, Spcs3, Spesp1, Spin1, Spns1, Spns2, Spo11, Sppl3, Sprn, Spsb1, Srd5a3, Add1,
Srebf2, Srgap3, Sri, Srl, Srm, Srp68, Srp72, Srrm1, Ssh1, Sst, Sstr2, St3gal2, St7, St8sia1, Stard10, Stat3, Stat4, Steap3, Stip1, Stk10, Stk25, Stk38, Stoml1, Strc, Stx1a,
Stx1b, Sucnr1, Suds3, Sun1, Sv2c, Svep1, Syde2, Sync, Synpo, Tab1, Taco1, Tacr3, Taf5l, Tagln2, Taok3, Tap2, Tatdn2, Tatdn3, Tbc1d1, Tbc1d19, Tbc1d22a, Tbc1d22b, Tbc1d24, Tbc1d30, Tbc1d8,
Tbc1d9b, Tbx21, Tcf12, Tekt3, Telo2, Polk, Tet2, Tex9, Tff1, Tgfb1, Tgfbr3, Tgm4, Tgm5, Thsd1, Tie1, Tinagl1, Tiprl, Tle3, Tll2, Tm9sf4, Tmcc3, Tmco1, Tmem107, Tmem119, Tmem120b,
Tmem135, Tmem14a, Tmem14c, Tmem150b, Tmem179b, Tmem184a, Tmem190, Tmem205, Tmem217, Tmem221, Tmem233, Tmem63a, Tmem81, Tmem87a, Tmem88, Tmem9, Tmod2, Tmprss7, Tmsb4x, Tnfrsf11b, Tnfrsf17, Tnfrsf21, Tnfsf14, Tnip3, Tnk1,
Tnni1, Tnrc6a, Tox2, Tpd52, Tpd52l1, Tpm1, Tpm4, Tpst2, Tra2a, Traf2, Traf4, Tram1, Trappc1, Trappc2l, Trappc9, Trem1, Trem2, Treml1, Treml2, Treml4, Trim24, Trim26, Trim66, Trmt2a, Tsg101,
Tspan10, Tspan32, Ttc1, Ttc39a, Ttll8, Ttyh3, Tuba1b, Tuba4a, Tuba8, Tubb1, Tubb2b, Tubb6, Tubg2, Twf2, Twsg1, Txndc11, Txndc2, Txnip, Txnrd2, Uba7, Ube3b, Ubox5, Ubtd2, Ubxn11, Ubxn2a,
Ucp2, Uggt1, Ugt1a5, Ugt1a9, Unc50, Upf3a, Upp1, Uros, Usp10, Usp21, Usp33, Usp39, Usp40, Ust, Vamp8, Vash1, Vat1, Vav1, Vcl, Vdac2, Vit, Vopp1, Vpreb1a, Vps33b, Vps37c,
Vps52, Vrk3, Vsx1, Vwa5b1, Wbp2, Wdhd1, Wdr4, Wdr46, Wdr7, Wdtc1, Whr1, Wnk1, Wnk4, Xab2, Xkr7, Xpo6, Yeats2, Zap70, Zbtb12, Zbtb3, Zbtb41, Zbtb7b, Zbtb7c, Zbtb8b, Zbtb9,
Zc3h4, Zc3h7a, Zcchc2, Zcchc24, Zcchc4, Zdhhc4, Zfand2b, Zfat, Zfp1, Zfp3, Zfp36l2, Zfpm1, Zfyve16, Zmynd8, Znrf4, Zyx

Gene list: LMO2 20887958 ChIP-Seq HPC-7 Mouse
Study: PMID:20887958
